Transcription factor: ZNF865 (zinc finger protein 865)
Species: Homo sapiens
Database: ChEA3 tissue library, skin
Content: genes co-expressed with the factor in samples of this tissue

Co-expressed genes (300):
SCAF1, EPN1, BTBD2, MLLT1, REXO1, AP2A1, AKT1S1, WIZ, SORBS3, FKBP8, TMEM184B, CIC, ARHGDIA, EVI5L, GNB2, RAB11B, PPP1R9B, MGAT4B, TLE5, HSF1, NUCB1, PLXNB2, ZBTB45, CIZ1, RAB5C,
SDF4, PRKACA, TMEM259, SCAMP4, GRINA, FZR1, CNOT3, NELFB, PTPN23, FBRS, CSNK1G2, INF2, STRN4, NCOR2, SF3A2, TFE3, TNRC18, CARM1, ATN1, MAP2K2, MAPKAPK2, PNPLA2, HNRNPUL2-BSCL2, PPP6R1, GSK3A,
RAB35, ZNF358, LZTS2, RAB1B, DAPK3, MAP7D1, CLPTM1, GNA11, HGS, TMEM250, BCL9L, STARD3, MTA1, MED25, GNAI2, ZC3H3, ZNF653, ATXN7L3, SCYL1, PTMS, MED16, UBALD1, CDC42EP1, TBC1D9B, ZNF777,
BCAR1, MAPK7, PRKCSH, RALY, TRAF7, SIX5, ANAPC2, CORO1B, ATXN2L, ZYX, SYMPK, PIK3R2, TSC22D4, USF2, PPP1R12C, SIN3B, MTSS2, KLF16, CCDC106, ABL1, MAF1, RELA, WDTC1, LMF2, ZNF787,
SRC, DLST, RABL6, TBKBP1, MGRN1, CTDNEP1, RAB11FIP3, SART1, SLC75A1, UBXN6, ZC3H7B, NDST1, PCNX3, PFKL, UPF1, ERF, KLC2, MBD3, NSMF, SZRD1, IRF2BP1, ELK1, GJD3, CALM3, CHMP4B,
TNFRSF1A, SELENON, LRFN4, RIN3, SLC38A10, ZDHHC1, CYB5R3, CHPF, CUEDC1, ZNF512B, CRTC2, AKT2, PNPLA6, ZER1, RAI1, SGTA, BAG6, TGFB1, CSNK1D, MARK4, VPS37C, UBE2J2, RP11-603B24.2, PIEZO1, PIP5K1C,
MIB2, CLIP2, CAPN15, PACS1, ABHD8, STK11, CDK16, CNOT12, HOMER3, ZFAND3, MGAT1, ZNF598, RAVER1, INTS1, FURIN, RARA, OGFR, KHSRP, RANBP3, CD151, U2AF2, YKT6, TP53I13, MYO1C, RBM42,
OTUD5, SSBP4, DAB2IP, INO80E, PPP1R18, MEGF8, ATP6V0C, SLC39A13, TMEM240, NLGN2, AP2A2, CAMTA2, ADAT3, P4HB, DLGAP4, CHMP1A, PPDPF, FAAP100, FAM234A, NACC1, TMUB1, B4GALT2, EML3, NDOR1, CDIPT,
LAMP1, SKI, RHOT2, PLEKHM2, FPGS, ABCA2, DGKZ, GRN, AKT1, LLGL1, TAOK2, G6PD, GPC1, DMPK, SLC2A4RG, SH3GL1, GNA12, CSK, DYRK1B, PPP5C, PDLIM7, CDC37, SBF1, SLC4A2, ZNF205,
CTDSP1, CACTIN, LRRC73, LEMD2, ZNRF2P1, PSKH1, PFN1, PRRC2A, LRP10, ERGIC1, PLD3, STUB1, TSSK6, TAF6, RNF126, ABHD17A, SYVN1, HIRA, TMEM129, LRP3, CENPB, RAB11FIP5, CHERP, RIC8A, DLG4,
TELO2, CTB-50L17.10, RFNG, SEPTIN9, LRP5, RPL28, IRAK1, PCBP1, SF1, UBTD1, INPPL1, USP20, TAB1, SCRIB, ARSA, ACTN4, ARFGAP1, DCAF15, QSOX1, ARHGAP23, GPR137, KCTD17, ZNF316, DNM2, MAP2K7,
EHD1, PEA15, ADCY3, TSPAN4, PGAP6, FSCN1, SHKBP1, NCLN, PHRF1, RIPOR1, CD81, XAB2, ANKRD52, SF3B4, CASKIN2, GAA, MED15, CEP170B, DDX54, SYDE1, TRABD, TPD52L2, MEF2D, BSG, NIBAN2
